Organism: Candida albicans SC5314
Source: Gene Ontology annotations
Aspect: biological process
Evidence codes: IBA biological aspect of ancestor; IMP mutant phenotype

Genes annotated directly (2):
- PTR2 (Ptr2p): acts upstream of or within, IMP PMID:23376942
- PTR22 (Ptr22p): acts upstream of or within, IMP PMID:23376942

Genes annotated directly: involved in, IBA (4):
DAL5 DAL52 DAL8 DAL9

Further genes annotated to more specific terms (1):
- SKY2

GO term: dipeptide transport
The directed movement of a dipeptide, a combination of two amino acids by means of a peptide (-CO-NH-) link, into, out of or within a cell, or between cells, by means of some agent such as a transporter or pore.
Identifier: GO:0042938
Parent terms: is a oligopeptide transport
Child terms with annotated genes: dipeptide transmembrane transport (3)
